congenital hydrocephalus 4
Danio rerio, Alliance of Genome Resources disease annotations

A congenital hydrocephalus that has material basis in heterozygous mutation in the TRIM71 gene on chromosome 3p22.

Identifier: DOID:0070685
Synonyms: Congenital Communicating Hydrocephalus 1; HYC4; HYDCC1; TRIM71-RELATED CONDITION
Parent terms: is a autosomal dominant disease; is a congenital hydrocephalus; is a communicating hydrocephalus
Evidence codes: IEA electronic annotation

Associated genes (1):
- trim71 (tripartite motif containing 71, E3 ubiquitin protein ligase): implicated via orthology, IEA based on TRIM71 (Hsa)
